abolished phosphoribosylformylglycinamidine cyclo-ligase activity
Schizosaccharomyces pombe, PomBase single-locus phenotype annotations

A molecular function phenotype in which phosphoribosylformylglycinamidine cyclo-ligase activity is absent.

Identifier: FYPO:0001819
Synonyms: abolished AIR synthase activity; abolished AIR synthetase activity; phosphoribosylformylglycinamidine cyclo-ligase activity abolished
Parent terms: is a abolished catalytic activity; is a abnormal phosphoribosylformylglycinamidine cyclo-ligase activity

Genes whose perturbation gives this phenotype (1):
- ade1 (phosphoribosylamine-glycine ligase/phosphoribosylformylglycinamidine cyclo-ligase): ade1-B (unknown, Not assayed or wild type, Enzyme assay data) PMID:967158
